16289389-Table2a
Homo sapiens, Harmonizome dataset GeneSigDB Published Gene Signatures

Study: PMID:16289389
Link: http://genesigdb.org/genesigdb/signaturedetail.jsp?signatureId=16289389-Table2a
Set type: PubMedID
Association: gene-PubMedID associations by PubMedID of publication reporting gene signature
Measurement: association by data aggregation

Genes (18):
- BHLHE40 (basic helix-loop-helix family member e40)
- BTRC (beta-transducin repeat containing E3 ubiquitin protein ligase)
- CNDP2 (carnosine dipeptidase 2)
- CXCL2 (C-X-C motif chemokine ligand 2)
- ELF3 (E74 like ETS transcription factor 3)
- ENTPD6 (ectonucleoside triphosphate diphosphohydrolase 6)
- GPRC5A (G protein-coupled receptor class C group 5 member A)
- GSE1 (Gse1 coiled-coil protein)
- HSPA1A (heat shock protein family A (Hsp70) member 1A)
- MSRB2 (methionine sulfoxide reductase B2)
- NARF (nuclear prelamin A recognition factor)
- NDRG1 (N-myc downstream regulated 1)
- POLR2C (RNA polymerase II subunit C)
- PPME1 (protein phosphatase methylesterase 1)
- RPN2 (ribophorin II)
- SFTPA2 (surfactant protein A2)
- SFTPD (surfactant protein D)
- UBC (ubiquitin C)
